Relations of Homo sapiens CSNK1A1L in MSigDB transcription factor motif sets, through Pathway Commons

CSNK1A1L has its expression controlled by FOXO4; HNF1A; HOXA4; LEF1; MEF2A; POU2F1; SRY; TFCP2; YY1.